Organism: Homo sapiens
Source: Harmonizome dataset GO Cellular Component Annotations 2015
Set type: cellular component

Genes (3):
- ABCC9 (ATP binding cassette subfamily C member 9)
- KCNJ11 (potassium inwardly rectifying channel subfamily J member 11)
- KCNJ8 (potassium inwardly rectifying channel subfamily J member 8)

Gene set: atp-sensitive potassium channel complex
A protein complex that comprises four pore-forming (Kir6.x) and four regulatory sulphonylurea receptor (SURx) subunits and forms a transmembrane channel through which ions may pass. The opening and closing of the channel is regulated by ATP: binding of ATP to the Kir6.2 subunit inhibits channel activity, whereas binding of Mg2+-complexed ATP or ADP to the SUR1 subunit stimulates channel activity. (Gene Ontology, GO_0008282)
Link: http://amigo.geneontology.org/amigo/term/GO:0008282
